MPT_INCREASED_HEPATOCELLULAR_CARCINOMA_INCIDENCE
Mus musculus, MSigDB 2026.2.Mm, tumour phenotype ontology

greater than the expected number of a malignant neoplasm arising from liver cells, usually in adults and caused by liver trauma due to disease or injury, occurring in a specific population in a given time period

Exact source: MP:0003331

Members (66):
- Abcb4 (ATP-binding cassette, sub-family B member 4)
- Acot12 (acyl-CoA thioesterase 12)
- Acox1 (acyl-Coenzyme A oxidase 1, palmitoyl)
- Anxa7 (annexin A7)
- Apc (APC, WNT signaling pathway regulator)
- Atm (ataxia telangiectasia mutated)
- Atp11c (ATPase, class VI, type 11C)
- Bccip (BRCA2 and CDKN1A interacting protein)
- Becn1 (beclin 1, autophagy related)
- Bhlha15 (basic helix-loop-helix family, member a15)
- Bhmt (betaine-homocysteine methyltransferase)
- Bub1 (BUB1, mitotic checkpoint serine/threonine kinase)
- Bub1b (BUB1B, mitotic checkpoint serine/threonine kinase)
- Cbx7 (chromobox 7)
- Ccdc80 (coiled-coil domain containing 80)
- Ccndbp1 (cyclin D-type binding-protein 1)
- Cdkn1a (cyclin dependent kinase inhibitor 1A)
- Cers2 (ceramide synthase 2)
- Eaf2 (ELL associated factor 2)
- Entpd5 (ectonucleoside triphosphate diphosphohydrolase 5)
- Fah (fumarylacetoacetate hydrolase)
- Fbxo4 (F-box protein 4)
- Fdxr (ferredoxin reductase)
- Fhit (fragile histidine triad gene)
- Foxm1 (forkhead box M1)
- Gnmt (glycine N-methyltransferase)
- Gtf2ird1 (general transcription factor II I repeat domain-containing 1)
- Hic1 (hypermethylated in cancer 1)
- Htatip2 (HIV-1 Tat interactive protein 2)
- Iqgap2 (IQ motif containing GTPase activating protein 2)
- Krt18 (keratin 18)
- Lgals3 (lectin, galactose binding, soluble 3)
- Lzts1 (leucine zipper, putative tumor suppressor 1)
- Mad1l1 (MAD1 mitotic arrest deficient 1-like 1)
- Mc4r (melanocortin 4 receptor)
- Mcm4 (minichromosome maintenance complex component 4)
- Mcm9 (minichromosome maintenance 9 homologous recombination repair factor)
- Mir122 (microRNA 122)
- Mzf1 (myeloid zinc finger 1)
- Ncoa5 (nuclear receptor coactivator 5)
- Ndrg2 (N-myc downstream regulated gene 2)
- Nr1h4 (nuclear receptor subfamily 1, group H, member 4)
- Prdx1 (peroxiredoxin 1)
- Prkar1a (protein kinase, cAMP dependent regulatory, type I, alpha)
- Psmb9 (proteasome (prosome, macropain) subunit, beta type 9 (large multifunctional peptidase 2))
- Ranbp2 (RAN binding protein 2)
- Rassf1 (Ras association (RalGDS/AF-6) domain family member 1)
- Rassf5 (Ras association (RalGDS/AF-6) domain family member 5)
- Rint1 (RAD50 interactor 1)
- S100a4 (S100 calcium binding protein A4)
- Sart1 (squamous cell carcinoma antigen recognized by T cells 1)
- Sav1 (salvador family WW domain containing 1)
- Sirt2 (sirtuin 2)
- Smurf2 (SMAD specific E3 ubiquitin protein ligase 2)
- Sod1 (superoxide dismutase 1, soluble)
- Sptbn1 (spectrin beta, non-erythrocytic 1)
- Stag1 (STAG1 cohesin complex component)
- Stk11 (serine/threonine kinase 11)
- Tnk1 (tyrosine kinase, non-receptor, 1)
- Tpx2 (TPX2, microtubule-associated)
- Trim24 (tripartite motif-containing 24)
- Trim62 (tripartite motif-containing 62)
- Trp53 (transformation related protein 53)
- Txnip (thioredoxin interacting protein)
- Uaca (uveal autoantigen with coiled-coil domains and ankyrin repeats)
- Urah (urate (5-hydroxyiso-) hydrolase)
